Organism: Mus musculus
Source: Alliance of Genome Resources curated wild-type expression
Aspect: anatomical structure
Further genes annotated only to more specific terms: 2241

Genes expressed here (4):
- Foxn1 (forkhead box N1): (TS19, knock-in reporter) PMID:27861793
- Gcm2 (glial cells missing homolog 2): (TS21, RNA in situ) PMID:21203493
- Pth (parathyroid hormone): (TS21, RNA in situ) PMID:21203493; (TS22, RNA in situ) PMID:21203493
- St3gal5 (ST3 beta-galactoside alpha-2,3-sialyltransferase 5): (TS18, RNA in situ) PMID:11059835

Structure: foregut gland primordium
Identifier: EMAPA:38130
Synonyms: foregut diverticulum gland
Parent terms: part of foregut diverticulum; part of foregut
Child terms with annotated genes: thyroid primordium (43); thymus primordium (2217); thymus/parathyroid primordium (18); parathyroid primordium (7)
